# NRG1

Organism: Homo sapiens
Source: Harmonizome dataset Pathway Commons Protein-Protein Interactions
Set type: interacting protein
Association: protein-protein associations from low-throughput or high-throughput protein-protein interaction data
Measurement: association by data aggregation

neuregulin 1. The protein encoded by this gene is a membrane glycoprotein that that mediates cell-cell signaling and plays a critical role in the growth and development of multiple organ systems. An extraordinary variety of different isoforms are produced from this gene through alternative promoter usage and splicing. These isoforms are expressed in a tissue-specific manner and differ significantly in their structure, and are classified as types I, II, III, IV, V and VI. Dysregulation of this gene has been linked to diseases such as cancer, schizophrenia, and bipolar disorder (BPD). [provided by RefSeq, Jun 2014] (NCBI Entrez Gene Database, 3084)

Genes (645):
ABCF1, ABCF3, ABI1, ABI2, ACTB, ACTL6A, ACTR1A, ACTR2, ADAM17, ADAM19, ADNP, AFG2A, AHNAK, AKAP8, AKT1, AKT2, AKT3, ANAPC1, ANAPC2, ANAPC7, ANLN, ANXA11, ANXA7, AP1B1, ARCN1,
ARFIP1, ARGLU1, ARHGEF1, ARHGEF2, ARID1A, AURKB, BAIAP2, BAZ1A, BCAS2, BCLAF1, BCR, BID, BRD2, BRD4, BRD7, BRD8, BRK1, BTAF1, BTK, BUB1, BUB1B, BUB3, BZW1, CALM1, CAMK2A,
CAPG, CAPZA1, CARD10, CCNB1, CCT2, CCT3, CCT4, CCT5, CCT6A, CCT7, CCT8, CD247, CD28, CD3G, CD80, CD86, CDC16, CDC20, CDC23, CDC27, CDC5L, CDC73, CDK9, CDKN2AIP, CEP43,
CHD1L, CHD8, CHEK1, CHERP, CKAP5, CLASP1, CLINT1, CNOT1, CNOT10, CNOT12, CNOT3, CNTRL, COPA, COPB1, COPB2, COPG1, COPG2, COPS5, CPSF2, CPSF3, CPSF6, CPSF7, CSE1L, CSNK1A1, CSTF3,
CTNNA1, CTNND1, CUL1, CUX1, CWC15, CYFIP2, DCTN2, DDB1, DDX17, DDX19A, DDX19B, DDX39A, DDX39B, DDX3X, DDX41, DDX42, DDX47, DDX5, DDX6, DEPDC7, DHX15, DIAPH1, DIDO1, DLG4, DMAP1,
DNAJA1, DNAJC8, DNM1L, DNM2, DOCK5, DOCK7, DOCK8, DRG1, DSP, DTYMK, DYNC1H1, DYNC1LI1, DYNC1LI2, ECT2, EDC4, EEF1A1, EFTUD2, EGF, EGFR, EHD1, EHD4, EHMT1, EIF2B4, EIF2D, EIF2S3,
EIF3B, EIF3G, EIF3I, EIF4A1, EIF4A2, EIF4A3, EIF4G2, EIF5B, ELAVL1, ELF2, ELP1, ENAH, EPB41L3, EPPK1, EPS8L2, ERAL1, ERBB2, ERBB3, ERBB4, ERCC1, ERCC6L, ETF1, ETV6, EWSR1, EXOC2,
EXOC4, EXOC5, EXOC7, EXOSC10, FAF1, FANCD2, FANCI, FASN, FCGR1A, FCGR2A, FCGR3A, FEN1, FERMT1, FGF1, FGF10, FGF16, FGF17, FGF18, FGF19, FGF2, FGF20, FGF22, FGF23, FGF3, FGF4,
FGF5, FGF6, FGF7, FGF8, FGF9, FGFR1, FGFR1OP2, FGFR2, FGFR3, FGFR4, FHOD1, FKBP1A, FUS, FYN, GAB1, GAB2, GAPDH, GATAD2A, GCN1, GEMIN4, GEMIN6, GMPS, GNAS, GNB3, GOLGB1,
GPS2, GRAP2, GRB2, GRIN2B, GSDME, GTF2I, GTF3C2, GTF3C5, GTPBP1, GULP1, HAUS7, HBS1L, HDAC1, HDAC2, HDLBP, HELLS, HIC2, HIP1R, HIRA, HLTF, HNRNPA2B1, HNRNPC, HNRNPF, HNRNPH1, HNRNPK,
HNRNPM, HNRNPU, HRAS, HSP90AA1, HSP90AB1, HSP90B1, HSPA12A, HSPA5, HSPA6, HSPA8, HSPB1, HSPD1, HUWE1, IGHG1, IGHG2, IGHG3, IGHG4, IGKC, IGKV1-5, IGKV4-1, IGLC1, IGLC2, IGLC3, IGLC6, IKZF4,
ILF2, INTS1, INTS3, INTS6, INTS8, IPO5, IPO7, IPO9, IQGAP1, ITCH, ITK, ITPK1, JAK2, KANSL1, KDM1A, KHDRBS1, KIF11, KIF21A, KIF2C, KIF4A, KL, KLB, KNL1, KPNA2, KPNB1,
KRAS, LAS1L, LAT, LAT2, LCK, LCP2, LENG9, LIMK1, LIMS1, LMNA, LMO7, LRIG1, LRRC1, LRRC40, LRRFIP1, LRWD1, MACF1, MAD1L1, MAGEE2, MAP2K1, MAP2K4, MAP2K7, MAP7, MAPK1, MAPK3,
MAPK8, MARK2, MATR3, MDN1, MED12, MED12L, MED16, MED4, MELK, MPP2, MRE11, MSH2, MSH6, MTA2, MTA3, MTREX, MVP, MYBBP1A, MYH9, MYO15B, MYO18A, NACC1, NAT10, NBN, NCAPD2,
NCAPH, NCKAP1, NCOR1, NDC80, NELFB, NF1, NFATC2, NFATC3, NFKB2, NIBAN2, NIPBL, NONO, NOS3, NPM1, NRAS, NSF, NSUN5, NUDC, NUDT21, NUF2, NUP107, NUP155, NUP93, ORC2, ORC3,
OXSR1, PAK4, PARP1, PARVA, PARVB, PCBP1, PCBP2, PCNT, PDLIM7, PDPK1, PELO, PFKM, PFKP, PHF5A, PHGDH, PICALM, PIK3CA, PIK3CB, PIK3R1, PKN2, PLCG1, PLCG2, PLEC, PLK1, PLRG1,
PNN, POLD1, POLR1C, POLR3D, POLR3E, PPFIA1, PPM1D, PPP1CA, PPP2R1A, PPP3CB, PRCC, PRKACA, PRKCA, PRKCB, PRKCD, PRKCG, PRKDC, PRP4K, PRPF19, PRPF3, PRPF6, PRPF8, PSMC1, PSMC2, PSMC3,
PSMC4, PSMC5, PSMC6, PSMD1, PSMD11, PSMD12, PSMD13, PSMD2, PSMD3, PSTPIP2, PTBP1, PTBP2, PTBP3, PTK2, PTK2B, PTPN11, PUM1, RAC1, RACGAP1, RAD18, RAD50, RALY, RANBP2, RANGAP1, RASGRP2,
RAVER1, RBBP4, RBBP5, RBBP7, RBM17, RBM39, RBM4, RBM45, RBM7, RBMX, RCOR1, RFC2, RFC3, RFC4, RFC5, RFX1, RFX5, RHOA, RIF1, RNF130, RNF17, RNF32-DT, RNF41, ROCK2, RPL13,
RPL22, RPL24, RPL31, RPLP0, RPS13, RPS6KA4, RPS6KB2, RTCB, RUVBL1, RUVBL2, RXRB, SART1, SCAF8, SCRIB, SCYL2, SEC23A, SEC24C, SEH1L, SENP3, SEPTIN9, SETX, SF3A1, SF3A2, SF3A3, SF3B1,
SF3B2, SF3B3, SF3B4, SF3B5, SFI1, SFPQ, SHC1, SHROOM3, SIN3A, SMARCA5, SMARCAD1, SMARCB1, SMARCC1, SMARCC2, SMARCD1, SMARCE1, SMC1A, SMC2, SMC3, SMC4, SMCHD1, SMN2, SMNDC1, SNAPC4, SNRNP200,
SNRNP40, SNRNP70, SNRPA, SNRPA1, SNRPB, SNRPB2, SNRPD1, SNRPD2, SNRPD3, SNRPE, SNRPG, SNW1, SNX12, SNX2, SOS1, SPEN, SPHK1, SPTAN1, SPTBN1, SRC, SREK1, SRP54, SRP68, SRP72, SRRM1,
SRSF1, SRSF4, SRSF7, SSUH2, STAB1, STAG2, STAT3, STAT5A, STAT5B, STK24, SUGT1, SUMO1, SUPT16H, SYK, SYMPK, TAF15, TAF5L, TANC2, TARDBP, TBL1XR1, TCP1, TEC, THAP1, THRAP3, TIAL1,
TLN1, TLN2, TMOD3, TMPO, TNFAIP2, TNPO1, TPR, TPX2, TRAP1, TRIM21, TRIM24, TRIM28, TRIP13, TRMT1L, TRRAP, TRUB1, TSG101, TUBA1C, TUBA4A, TUBB, TUBB4B, TUBG1, TUBGCP2, TUBGCP3, TUBGCP4,
TWF1, TXK, U2AF1, U2AF2, U2SURP, UBA5, UBE2M, UBE2N, UBE2S, UBL4A, UBN1, UCHL5, UMPS, UNC45A, UPF1, UPF2, USO1, USP10, USP24, USP39, VAV1, VAV2, VAV3, VIM, VPS33A,
VPS33B, VPS36, VPS51, WASF1, WASF2, WASF3, WDR18, WDR33, WRNIP1, WWP1, XPO5, XRN2, YEATS4, YES1, YLPM1, YWHAE, ZBTB7C, ZC3HC1, ZMYM2, ZNF638

Link: http://www.ncbi.nlm.nih.gov/gene/3084
